Organism: Homo sapiens
Source: Harmonizome
Disease- or phenotype-causing gene mutations for heritable human diseases or phenotypes curated from biomedical publications

SPATA7 (leber congenital amaurosis 3)
RLBP1 (newfoundland rod-cone dystrophy)
CCL2, CD209, SP110, TLR2 ({mycobacterium tuberculosis, susceptibility to})
MMP1 (copd, rate of decline of lung function in)
STQTL20 ({stature qtl 20})
PLCG2 (familial cold autoinflammatory syndrome 3)
MYH11 (aortic aneurysm, familial thoracic 4)
THBD (thrombophilia due to thrombomodulin defect)
EBP (chondrodysplasia punctata, x-linked dominant)
SLC4A1 ([blood group, wright])
CLCN4 (mental retardation, x-linked 49)
MRT10 (mental retardation, autosomal recessive 10/20)
SLC24A4 ([skin/hair/eye pigmentation 6, blond/brown hair])
DFNB40 (deafness, autosomal recessive 40)
PTPN12, PTPRJ, RAD54B (colon cancer, somatic)
HNF1B (renal cysts and diabetes syndrome; Renal cysts and diabetes syndrome (RCAD) is a rare form of maturity-onset diabetes of the young (MODY; see this term) characterized clinically by heterogeneous cystic renal disease and early-onset familial non-autoimmune diabetes. Pancreatic atrophy, liver dysfunction and genital tract anomalies are also features of the syndrome. (Orphanet Rare Disease Ontology, Orphanet_93111))
HOXA2 (?microtia with or without hearing impairment (ad))
HS6ST1 ({hypogonadotropic hypogonadism 15 with or without anosmia})
AD5 (alzheimer disease-5)
PCARE (retinitis pigmentosa 54)
CANDF1 (candidiasis, familial, 1, autosomal dominant)
SMAD4 (juvenile polyposis/hereditary hemorrhagic telangiectasia syndrome)
TRMT10A (microcephaly, short stature, and impaired glucose metabolism)
LGR4 ({bone mineral density, low, susceptibility to})
GYPC ([blood group, gerbich])
AGPAT2 (lipodystrophy, congenital generalized, type 1)
YARS2 (myopathy, lactic acidosis, and sideroblastic anemia 2)
ALAS2 (protoporphyria, erythropoietic, x-linked)
CYLD (trichoepithelioma, multiple familial, 1)
PXDN (corneal opacification and other ocular anomalies)

Collection: OMIM Gene-Disease Associations
